# naringenin-chalcone synthase activity

Organism: Arabidopsis thaliana
Source: Gene Ontology annotations
Aspect: molecular function
Evidence codes: IEA electronic annotation; IMP mutant phenotype

Catalysis of the reaction: 3 malonyl-CoA + 4-coumaroyl-CoA = 4 CoA + naringenin chalcone + 3 CO2.

Genes annotated directly (1):
- TT4 (Chalcone and stilbene synthase family protein): enables, IMP PMID:8528278; IEA

Identifier: GO:0016210
Parent terms: is a acyltransferase activity, transferring groups other than amino-acyl groups
